euchromatin binding
Mus musculus, Gene Ontology annotations

Binding to euchromatin, a dispersed and relatively uncompacted form of chromatin.

Identifier: GO:1990188
Parent terms: is a chromatin binding
Aspect: molecular function
Evidence codes: NAS non-traceable author statement

Complexes and other annotated entities (1):
- B-WICH chromatin remodelling complex: enables, NAS PMID:23555303
